Compounds and their targets, DGIdb
Organism: Homo sapiens

CNTF, Syntex-Synergen, cell therapy: CNTF (TTD)
NT-501 CNTF: CNTF (TTD)
CILIARY NEUROTROPHIC FACTOR: CNTFR (TTD)
PegCNTF: CNTFR (TTD); PTAFR (TTD)
TP3 IMMUNOTOXIN: COIL (NCI)
RED CELLS: COL18A1 (NCI)
RetinoStat: COL18A1 (TTD); PLG (TTD)
Solubilized type 1 native bovine collagen: COL1A2 (TTD)
AK107: COL4A2 (TTD)
TRC-093: COL4A4 (inhibitor; ChEMBL)
etoposide catechol: COMT (PharmGKB)
catecholamines: COMT (PharmGKB); ADRB1 (PharmGKB); SLC22A3 (PharmGKB)
Drugs used in nicotine dependence: COMT (PharmGKB); OPRM1 (PharmGKB); CYP2A6 (PharmGKB)
ANHYDROUS DEXTROSE: COMT (PharmGKB); RABEP1 (PharmGKB); SLCO1B1 (PharmGKB)
BIA 3-202: COMT (TTD)
CGP-28014: COMT (TTD)
Entacapone+levodopa+carbidopa: COMT (TTD); DRD2 (TTD)
PGX-200097: COMT (TTD); DRD2 (TTD)
NEBICAPONE: COMT (inhibitor; ChEMBL)
TOLCAPONE: COMT (inhibitor; ChEMBL, GuideToPharmacology, PharmGKB, TEND, TTD, TdgClinicalTrial); GPR35 (DTC)
OPICAPONE: COMT (inhibitor; ChEMBL, GuideToPharmacology, TTD)
4-aminosalicylate sodium (oral controlled release, ulcerative colitis), AGI Therapeutics: COX8A (TTD)
NCX-4016: COX8A (TTD)
Ketoprofen topical: COX8A (TTD)
Felbinac prodrug: COX8A (TTD)
AMTOLMETIN GUACIL: COX8A (TTD)
K-103-IP: COX8A (TTD)
TZI-41078: COX8A (TTD)
Loxoprofen gel: COX8A (TTD)
FOSFOSAL: COX8A (TTD)
ACETYLSALICYLIC ACID/DIPYRIDAMOLE: COX8A (TTD)
NCX 1022: COX8A (TTD)
FELBINAC: COX8A (TTD)
AMPIROXICAM: COX8A (TTD); AR (DTC)
PELUBIPROFEN: COX8A (TTD); NFE2L2 (DTC)
NEPAFENAC: COX8A (TTD); PTGS1 (inhibitor; ChEMBL, TEND, TdgClinicalTrial); PTGS2 (inhibitor; ChEMBL, TEND, TdgClinicalTrial)
ACECLOFENAC: COX8A (TTD); PTGS2 (inhibitor; ChEMBL); CYP2C9 (DTC, PharmGKB)
EICOSAPENTAENOIC ACID: COX8A (TTD); VDR (DTC); GLS (DTC)
BN82451: COX8A (TTD); XK (TTD)
CARDIOPROTECTIVE AGENT: CP (NCI)
